Organism: Homo sapiens
Source: Enrichr library Orphanet Augmented 2021
Set type: genes associated with a disease
Resource: http://www.orphadata.org/

Genes (101):
HTN1 EYS SLC35E3 CCDC122 NXNL2 EPPIN RDH16 FAM241A SULT1B1 NPAP1 ALPK1 PATE4 KIAA1328 KIR3DX1 RPAP2 CLEC4E KMO SPATA6L NOPCHAP1 ZC3H11D CLN5 HTN3 ADAMTSL3 TRAPPC3L ADAM32
EFCAB3 HTRA4 SFT2D2 MYLK3 MIPOL1 ATP9B IGSF6 CCDC125 CCDC30 FBXO15 MAB21L3 CSF2RA PARP15 KIAA2012 SLC38A6 OLA1P3 FCAR SOD2 WHAMMP3 LDHAL6CP SAG TMEM212 PPIAL4G MPV17L AC008072
USP8 B4GALNT2 GDPGP1 CFLAR NUGGC C5AR2 GTF2IP7 LINC02898 TOGARAM2 CA5A AL023806 AP002962 INO80C ASB3 XAF1 HNRNPA1P54 LILRB4 SLC14A2 ACSM2A KYNU GDAP2 C4orf36 TMC2 HELB GALR1
CYP3A5 CYB5R4 POU5F2 GADL1 MAS1 KLRD1 REL TPH2 PCDHB1 KCNMB1 FCRL5 CFAP69 REXO1L1P RILPL2 CCDC144A SGK3 ADGRE2 FAM228B ZNF26 WDPCP FRK APOL4 AKR1B15 CYSLTR1 SLFN12L
C4BPB

Set: Hydroxykynureninuria ORPHA:79155
